Organism: Canis lupus familiaris
Source: Gene Ontology annotations
Aspect: biological process
Evidence codes: IEA electronic annotation

Genes annotated directly (2):
- AMIGO1 (adhesion molecule with Ig like domain 1): involved in, IEA
- AKAP6 (A-kinase anchoring protein 6): involved in, IEA

Further genes annotated to more specific terms (35):
WNK4 CAV1 FXYD4 A0A8I3Q152 SRI P2RX4 SCN1B KCNQ1 FXYD3 F2RL3 KCNIP2 DRD1 KCNE5 A0A8I3MJK1 CD19 WNK1 PLCG1 GPER1 WNK2 GRM6 CXCL11 F2 FXYD7 FXYD2 SNCA
FXYD1 F2R FXYD6 CXCL10 NPSR1 CXCR3 CASQ1 ATP1B1 KCNH2 PDPK1

GO term: positive regulation of cation transmembrane transport
Any process that activates or increases the frequency, rate or extent of cation transmembrane transport.
Identifier: GO:1904064
Synonyms: up regulation of cation transmembrane transport; up-regulation of cation transmembrane transport; upregulation of cation transmembrane transport
Parent terms: is a positive regulation of monoatomic ion transmembrane transport; is a regulation of monoatomic cation transmembrane transport
Regulates: positively regulates monoatomic cation transmembrane transport
Child terms with annotated genes: positive regulation of potassium ion transmembrane transport (10); positive regulation of sodium ion transmembrane transport (10); positive regulation of calcium ion transmembrane transport (18); positive regulation of cation channel activity (2)
